Organism: Homo sapiens
Source: miEAA, miRPathDB GO Biological process mature

microRNAs (21):
hsa-miR-1-5p hsa-miR-101-3p hsa-miR-1181 hsa-miR-125a-5p hsa-miR-125b-5p hsa-miR-126-3p hsa-miR-133a-3p hsa-miR-133a-5p hsa-miR-133b hsa-miR-135a-5p hsa-miR-138-5p hsa-miR-145-5p hsa-miR-146a-5p hsa-miR-181a-5p hsa-miR-184 hsa-miR-200a-3p hsa-miR-206 hsa-miR-223-3p hsa-miR-335-5p hsa-miR-494-3p hsa-miR-9-5p

microRNA set: multicellular organismal homeostasis
